tyrosyl-tRNA aminoacylation
Nakaseomyces glabratus CBS 138, Gene Ontology annotations

The process of coupling tyrosine to tyrosyl-tRNA, catalyzed by tyrosyl-tRNA synthetase. The tyrosyl-tRNA synthetase is a class-I synthetase. The activated amino acid is transferred to the 2'-OH group of a tyrosine-accetping tRNA. The 2'-O-aminoacyl-tRNA will ultimately migrate to the 3' position via transesterification.

Identifier: GO:0006437
Parent terms: is a tRNA aminoacylation for protein translation
Aspect: biological process
Evidence codes: IEA electronic annotation

Genes annotated directly (1):
- CAGL0H05775g: acts upstream of or within, IEA
